# eukaryotic initiation factor eIF2 binding

Organism: Bos taurus
Source: Gene Ontology annotations
Aspect: molecular function
Evidence codes: IBA biological aspect of ancestor; IEA electronic annotation

Binding to eukaryotic initiation factor eIF2, a protein complex involved in the initiation of ribosome-mediated translation.

Genes annotated directly (3):
- EIF5 (eukaryotic translation initiation factor 5): enables, IBA
- PPP1R15A (protein phosphatase 1 regulatory subunit 15A): enables, IEA
- PPP1R15B (protein phosphatase 1 regulatory subunit 15B): enables, IEA

Identifier: GO:0071074
Parent terms: is a translation initiation factor binding
